RNA endonuclease activity producing 3'-phosphomonoesters, hydrolytic mechanism
Rattus norvegicus, Gene Ontology annotations

Catalysis of the hydrolysis of ester linkages within ribonucleic acids by creating internal breaks to yield 3'-phosphomonoesters.

Identifier: GO:0016892
Synonyms: endoribonuclease activity, producing 3'-phosphomonoesters; endoribonuclease activity, producing other than 5'-phosphomonoesters
Parent terms: is a RNA endonuclease activity; is a hydrolase activity, acting on ester bonds
Aspect: molecular function
Evidence codes: IDA direct assay

Genes annotated directly (1):
- Rida (reactive intermediate imine deaminase A): enables, IDA PMID:10400702
